Organism: Bos taurus
Source: Gene Ontology annotations
Aspect: molecular function
Evidence codes: IEA electronic annotation; ISS sequence or structural similarity

Genes annotated directly (1):
- PARP1 (poly(ADP-ribose) polymerase 1): enables, ISS; IEA

GO term: NAD+-protein-histidine ADP-ribosyltransferase activity
Catalysis of the reaction: L-histidyl-[protein] + NAD+ = H+ + Nt-(ADP-D-ribosyl)-L-histidyl-[protein] + nicotinamide.
Identifier: GO:0140815
Parent terms: is a NAD+-protein mono-ADP-ribosyltransferase activity
